Organism: Homo sapiens
Source: miEAA, NPInter mature

microRNAs (6):
- hsa-miR-130a-3p
- hsa-miR-143-3p
- hsa-miR-186-3p
- hsa-miR-23a-3p
- hsa-miR-23b-3p
- hsa-miR-23c

microRNA set: CCZ1
